Organism: Homo sapiens
Source: miEAA, GO Annotations mature

microRNAs (1):
- hsa-miR-133a-3p

microRNA set: negative regulation of cAMP-dependent protein kinase activity (GO:2000480)
